# HNRNPA1

Organism: Homo sapiens
Source: Harmonizome dataset Pathway Commons Protein-Protein Interactions
Set type: interacting protein
Association: protein-protein associations from low-throughput or high-throughput protein-protein interaction data
Measurement: association by data aggregation

heterogeneous nuclear ribonucleoprotein A1. This gene belongs to the A/B subfamily of ubiquitously expressed heterogeneous nuclear ribonucleoproteins (hnRNPs). The hnRNPs are RNA binding proteins and they complex with heterogeneous nuclear RNA (hnRNA). These proteins are associated with pre-mRNAs in the nucleus and appear to influence pre-mRNA processing and other aspects of mRNA metabolism and transport. While all of the hnRNPs are present in the nucleus, some seem to shuttle between the nucleus and the cytoplasm. The hnRNP proteins have distinct nucleic acid binding properties. The protein encoded by this gene has two repeats of quasi-RRM domains that bind to RNAs. It is one of the most abundant core proteins of hnRNP complexes and it is localized to the nucleoplasm. This protein, along with other hnRNP proteins, is exported from the nucleus, probably bound to mRNA, and is immediately re-imported. Its M9 domain acts as both a nuclear localization and nuclear export signal. The encoded protein is involved in the packaging of pre-mRNA into hnRNP particles, transport of poly A+ mRNA from the nucleus to the cytoplasm, and may modulate splice site selection. It is also thought have a primary role in the formation of specific myometrial protein species in parturition. Multiple alternatively spliced transcript variants have been found for this gene but only two transcripts are fully described. These variants have multiple alternative transcription initiation sites and multiple polyA sites. [provided by RefSeq, Jul 2008] (NCBI Entrez Gene Database, 3178)

Genes (2553):
A1CF, AAK1, AAMP, AAR2, AARS1, ABCD3, ABCE1, ABCF1, ABCF3, ABCG2, ABHD10, ABHD16A, ABL1, ABLIM1, ABLIM3, ABT1, ACACA, ACADM, ACAT1, ACIN1, ACLY, ACO2, ACOT8, ACOT9, ACOX1,
ACP1, ACSM3, ACTA1, ACTA2, ACTB, ACTBL2, ACTC1, ACTG1, ACTG2, ACTL6A, ACTN1, ACTN4, ACTR1A, ACTR2, ACTR3, ADAMTSL4, ADAR, ADCY5, ADD1, ADD3, ADNP, AFDN, AFG2A, AFG2B, AGBL1,
AGL, AGO1, AGO2, AGO3, AGRN, AHCY, AHNAK, AHSA1, AIFM1, AIMP1, AIMP2, AK2, AKAP1, AKAP11, AKAP8, AKAP8L, AKAP9, AKR7A2, AKT1, ALB, ALDH18A1, ALDH1B1, ALDH2, ALDH3A2, ALDH9A1,
ALDOA, ALDOC, ALKBH2, ALKBH5, ALKBH7, ALPP, ALYREF, AMPD1, ANAPC1, ANAPC10, ANAPC2, ANAPC4, ANAPC7, ANK2, ANKFY1, ANKHD1, ANKRD17, ANKRD30B, ANLN, ANP32A, ANP32B, ANXA1, ANXA2, ANXA4, ANXA5,
ANXA6, ANXA7, ANXA8, ANXA8L1, AP1B1, AP2A1, AP2A2, AP2B1, AP2M1, AP2S1, AP3B1, AP3B2, AP3D1, APBB1IP, APEX1, API5, APLP1, APOB, APOBEC3B, APOBEC3C, APOE, APP, APRT, APTX, AQR,
ARAP1, ARCN1, ARF1, ARF3, ARF4, ARF5, ARFGEF2, ARG1, ARHGAP17, ARHGAP21, ARHGAP23, ARHGAP32, ARHGEF1, ARHGEF11, ARHGEF12, ARHGEF2, ARHGEF6, ARID1A, ARID2, ARID3A, ARID3B, ARL1, ARL2, ARL8B, ARNT,
ARPC1A, ARPC2, ARPC3, ARPC4, ARPC5, ARPC5L, ARR3, ARRB1, ARRB2, ARSB, ASAH1, ASB2, ASCC2, ASCC3, ASF1A, ASF1B, ASH2L, ASPH, ASS1, ATAD3A, ATF2, ATG16L1, ATG3, ATG4A, ATG4B,
ATG7, ATIC, ATM, ATP1A1, ATP1A2, ATP2A2, ATP5F1A, ATP5F1B, ATP5F1C, ATP5F1D, ATP5ME, ATP5MG, ATP5PB, ATP5PD, ATP5PO, ATP6V1G2, ATP9A, ATR, ATRX, ATXN2L, AUH, AURKA, AURKB, AZGP1, AZI2,
AZU1, BABAM1, BACH1, BACH2, BAG2, BAG4, BANF1, BASP1, BAZ1A, BCAP31, BCAS2, BCKDHA, BCL2L2-PABPN1, BCL7C, BCLAF1, BEND5, BET1, BLM, BLOC1S1, BLVRB, BMP2K, BMS1, BOLA2, BORCS5, BORCS7,
BPIFC, BRCA1, BRD8, BRI3BP, BRIX1, BRMS1, BSG, BSN, BTAF1, BTF3, BUB1, BUB1B, BUB3, BUD13, BUD23, BUD31, BYSL, BZW1, BZW2, C11orf68, C18orf32, C19orf53, C1orf35, C1QBP, C8orf33,
CA2, CACYBP, CAD, CALCOCO2, CALD1, CALM1, CALML5, CALR, CALU, CAMK1D, CAMK2D, CAMK2G, CAMKK2, CAMSAP3, CAND1, CANX, CAPG, CAPN1, CAPN2, CAPNS1, CAPRIN1, CAPZA1, CAPZA2, CAPZB, CARF,
CARM1, CAT, CAVIN1, CAVIN3, CBL, CBLB, CBR1, CBR3, CBS, CBX1, CBX3, CC2D1A, CCAR1, CCDC124, CCDC59, CCDC86, CCDC88C, CCM2L, CCNA2, CCNB1, CCNB2, CCNO, CCNT1, CCT2, CCT3,
CCT4, CCT5, CCT6A, CCT7, CCT8, CD2AP, CD4, CD59, CD81, CDC16, CDC23, CDC25C, CDC27, CDC42, CDC5L, CDC73, CDH1, CDK1, CDK12, CDK13, CDK17, CDK2, CDK2AP1, CDK3, CDK4,
CDK5, CDK7, CDK9, CDKN1B, CDKN1C, CDKN2A, CDKN2AIP, CDSN, CELF1, CELF2, CENPF, CENPV, CEP170, CEP55, CFAP410, CFL1, CFL2, CHAF1A, CHCHD1, CHCHD2, CHCHD3, CHD1L, CHD3, CHD4, CHD7,
CHD8, CHEK1, CHERP, CHLSN, CHMP2A, CHMP4B, CHTF18, CHTOP, CHUK, CIRBP, CIZ1, CKAP4, CKAP5, CKB, CKS1B, CKS2, CLASP1, CLIC1, CLIC4, CLINT1, CLNS1A, CLP1, CLPB, CLPX, CLTA,
CLTB, CLTC, CLTCL1, CLU, CMAS, CMBL, CMSS1, CMYA5, CNBP, CNN3, CNOT1, CNOT12, CNP, COA5, COA6, COASY, COBLL1, COIL, COL17A1, COL1A1, COL8A1, COLGALT1, COPA, COPB1, COPB2,
COPE, COPG1, COPG2, COPRS, COPS3, COPS5, COPS6, CORO1B, CORO1C, COX5B, COXFA4, CPAP, CPM, CPNE1, CPNE3, CPNE8, CPOX, CPS1, CPSF1, CPSF2, CPSF3, CPSF4, CPSF6, CPSF7, CPT1A,
CRKL, CRY1, CRY2, CRYBG1, CRYZ, CSDE1, CSE1L, CSF2, CSK, CSN2, CSNK1A1, CSNK1A1L, CSNK2A1, CSNK2A2, CSNK2B, CSTA, CSTB, CSTF1, CSTF2, CSTF3, CTCF, CTNNA1, CTNNB1, CTNND1, CTPS1,
CTSA, CTSD, CTSG, CTSH, CTTN, CUL1, CUL2, CUL3, CUL4B, CUL5, CUL9, CWC22, CWC27, CWF19L1, CWF19L2, CYCS, CYP2C8, CYP4Z2P, DAP3, DAPK3, DARS1, DARS2, DAZAP1, DBN1, DBR1,
DCAF1, DCD, DCP1A, DCP2, DCTN1, DCTN2, DCUN1D1, DCXR, DDA1, DDB1, DDB2, DDOST, DDR1, DDRGK1, DDX1, DDX17, DDX18, DDX19A, DDX19B, DDX20, DDX21, DDX23, DDX24, DDX27, DDX28,
DDX39A, DDX39B, DDX3X, DDX3Y, DDX41, DDX42, DDX46, DDX47, DDX5, DDX50, DDX54, DDX55, DDX56, DDX6, DECR1, DECR2, DEK, DENND3, DEPDC7, DES, DGAT2L7P, DGKE, DGKG, DGKH, DGKZ,
DHCR24, DHRS2, DHX15, DHX16, DHX30, DHX36, DHX37, DHX38, DHX57, DHX8, DHX9, DIAPH1, DIAPH3, DIDO1, DIS3, DIS3L2, DKC1, DLAT, DLD, DLST, DMAP1, DMD, DNAAF4, DNAH1, DNAH2,
DNAH3, DNAJA1, DNAJA2, DNAJB1, DNAJB11, DNAJB5, DNAJB6, DNAJC10, DNAJC13, DNAJC7, DNAJC8, DNAJC9, DNM1L, DNM2, DNMT1, DOCK1, DOCK2, DOCK7, DOK1, DOK7, DPF2, DPY30, DRG1, DSC1, DSC2,
DSG1, DSG2, DSG4, DSP, DST, DTYMK, DUS3L, DUT, DYNC1H1, DYNC1I2, DYNC1LI1, DYNC1LI2, DYNC2H1, DYNLL1, DYNLL2, E2F1, E2F4, EBNA1BP2, ECH1, ECPAS, EDC3, EDC4, EEA1, EED, EEF1A1,
EEF1A1P5, EEF1A2, EEF1B2, EEF1D, EEF1E1, EEF1G, EEF2, EEFSEC, EFTUD2, EGFR, EHD1, EHD4, EHHADH, EIF2AK2, EIF2AK4, EIF2S1, EIF2S2, EIF2S3, EIF3A, EIF3B, EIF3C, EIF3CL, EIF3D, EIF3E, EIF3F,
EIF3G, EIF3H, EIF3I, EIF3K, EIF3L, EIF3M, EIF4A1, EIF4A2, EIF4A3, EIF4B, EIF4E, EIF4EBP3, EIF4G1, EIF4G2, EIF4G3, EIF4H, EIF5A, EIF5A2, EIF5AL1, EIF5B, EIF6, ELAVL1, ELF1, EMD, EMG1,
EML4, ENAH, ENO1, ENO2, ENO3, ENY2, EP400, EPB41, EPB41L1, EPB41L2, EPB41L3, EPB41L5, EPDR1, EPN1, EPPK1, EPRS1, EPS15, EPS15L1, EPS8L2, ERG, ERH, ERI1, ERLIN1, ERO1A, ERP29,
ESD, ESF1, ESPL1, ESR1, ESRP2, ESS2, ESYT1, ESYT2, ETF1, ETV6, EWSR1, EXOC1, EXOC2, EXOC3, EXOC4, EXOC5, EXOC7, EXOSC1, EXOSC10, EXOSC2, EXOSC3, EXOSC4, EXOSC5, EXOSC6, EXOSC7,
EXOSC8, EXOSC9, EZR, F7, F8, FAF1, FAM110A, FAM110B, FAM120A, FAM151B, FAM91A1, FANCI, FAR1, FARP1, FARSB, FASN, FASTKD2, FAU, FBL, FBXO22, FBXO28, FBXO6, FCF1, FEN1, FER,
FERMT1, FERMT3, FGFBP1, FHOD1, FIP1L1, FIS1, FKBP10, FKBP4, FLCN, FLG, FLG2, FLII, FLNA, FLNB, FLNC, FLOT1, FLOT2, FLYWCH1, FMR1, FN1, FNIP1, FNTA, FOLR1, FOXK1, FOXK2,
FRMD4A, FSCN1, FTO, FTSJ3, FUBP1, FUBP3, FUS, FXR1, FYCO1, FYN, FYTTD1, G3BP1, G3BP2, GABARAP, GABARAPL1, GABARAPL2, GADD45GIP1, GAK, GALK1, GANAB, GAPDH, GAPVD1, GAR1, GARS1, GART,
GATAD2A, GATAD2B, GCN1, GDI2, GEMIN2, GEMIN4, GEMIN5, GFAP, GFM1, GGH, GIPC1, GLA, GLB1, GLO1, GLRX3, GLUD1, GLYR1, GM2A, GMDS, GMFB, GMPPA, GMPS, GNA14, GNAI1, GNAI2,
GNAI3, GNAS, GNB1, GNB1L, GNB2, GNB4, GNG12, GNL2, GNL3, GNL3L, GOLGA2, GOLGA7, GOLGB1, GOT2, GP1BB, GPATCH4, GPC4, GPC6, GPI, GPKOW, GPRC5A, GRB2, GRB7, GRPEL1, GRSF1,
GRWD1, GSDME, GSK3A, GSK3B, GSN, GSPT1, GSTK1, GSTM1, GSTM3, GSTP1, GTF2A1, GTF2B, GTF2E1, GTF2E2, GTF2F2, GTF2I, GTF3C1, GTF3C2, GTF3C3, GTF3C4, GTF3C5, GTPBP1, GTPBP10, GTPBP4, GTSE1,
GUCY2F, GUF1, GULP1, GVINP1, GYG1, GYS1, H1-0, H1-1, H1-10, H1-2, H1-3, H1-4, H1-5, H1-6, H2AC12, H2AC13, H2AC14, H2AC19, H2AC20, H2AC21, H2AC25, H2AC4, H2AC6, H2AC7, H2AJ,
H2AX, H2AZ2, H2BC1, H2BC11, H2BC12, H2BC12L, H2BC13, H2BC14, H2BC15, H2BC17, H2BC18, H2BC21, H2BC26, H2BC3, H2BC5, H2BC7, H2BC9, H3-3A, H3-4, H3C15, H3C2, H4C6, HACD3, HADHA, HADHB,
HARS1, HARS2, HAT1, HAX1, HBA2, HBE1, HBG1, HBG2, HBS1L, HBZ, HDAC1, HDAC2, HDAC5, HDAC6, HDLBP, HEATR1, HEBP1, HELLS, HERC2, HEXA, HEXIM1, HEXIM2, HEY1, HIBCH, HIKESHI,
HIP1, HIP1R, HIPK3, HIRA, HK2, HKDC1, HLA-B, HLTF, HMGA1, HMGA2, HMGB1, HMGB2, HMGB3, HMMR, HNF4A, HNRNPA0, HNRNPA1L2, HNRNPA2B1, HNRNPA3, HNRNPAB, HNRNPC, HNRNPCL1, HNRNPD, HNRNPDL, HNRNPF,
HNRNPH1, HNRNPH2, HNRNPH3, HNRNPK, HNRNPL, HNRNPLL, HNRNPM, HNRNPR, HNRNPU, HNRNPUL1, HNRNPUL2, HOXA9, HOXB9, HOXC8, HOXC9, HP1BP3, HPRT1, HPSE, HRNR, HS2ST1, HSCB, HSD17B10, HSD17B4, HSD17B8, HSDL2,
HSP90AA1, HSP90AA2P, HSP90AB1, HSP90AB2P, HSP90B1, HSPA12A, HSPA1B, HSPA1L, HSPA2, HSPA4, HSPA4L, HSPA5, HSPA6, HSPA7, HSPA8, HSPA9, HSPB1, HSPD1, HSPE1, HSPH1, HTATSF1, HTRA1, HUWE1, HYOU1, IARS1,
ICAM1, IDE, IDS, IER3IP1, IFI16, IFIT1, IFIT1B, IFIT2, IFIT3, IGF2BP1, IGF2BP2, IGF2BP3, IGF2R, IGHG1, IGHG2, IGHM, IGKV1-5, IGSF8, IK, IKBIP, IKBKE, ILF2, ILF3, ILK, IMMT,
IMP3, IMPDH2, INA, INPPL1, INTS1, INTS12, INTS13, INTS3, IPO5, IPO7, IPO9, IQCB1, IQCH, IQGAP1, IQGAP2, IQSEC1, IRGQ, IRS4, IST1, ISY1, ITCH, ITGA4, ITGA5, ITGB4, ITPR3,
ITSN2, IVNS1ABP, JUP, KARS1, KBTBD6, KCNAB1, KCNAB2, KCNH2, KCTD12, KCTD3, KDM1A, KEAP1, KHDRBS1, KHDRBS2, KHSRP, KIDINS220, KIF11, KIF21A, KIF24, KIF27, KIF2A, KIF2C, KIF3A, KIF4A, KIFBP,
KIFC1, KIN, KLB, KLF16, KLHL12, KMT2D, KNSTRN, KPNA1, KPNA2, KPNA6, KPNB1, KRT1, KRT10, KRT13, KRT14, KRT15, KRT16, KRT17, KRT18, KRT19, KRT2, KRT24, KRT27, KRT3, KRT31,
KRT33B, KRT35, KRT4, KRT5, KRT6A, KRT6B, KRT6C, KRT7, KRT71, KRT73, KRT75, KRT76, KRT77, KRT78, KRT8, KRT80, KRT82, KRT85, KRT9, KTI12, KTN1, KYAT3, LACTB, LAD1, LAMA5,
LAMB2, LANCL1, LARP1, LARP1B, LARP4, LARP4B, LARP7, LARS1, LBR, LCK, LDHA, LDHB, LDLRAP1, LENG1, LENG8, LEO1, LETM2, LGALS1, LGALS3BP, LGALS7B, LGMN, LIG3, LIG4, LIMA1, LIMS1,
LIN28A, LIN28B, LIN7A, LIN7C, LLGL1, LLPH, LMNA, LMNB1, LMO7, LONP1, LPCAT1, LRCH4, LRP11, LRPPRC, LRRC15, LRRC40, LRRC47, LRRC59, LRRFIP2, LRWD1, LSG1, LSM1, LSM12, LSM14A, LSM14B,
LSM2, LSM3, LSM4, LSM6, LSM7, LTV1, LUC7L, LUC7L2, LUC7L3, LUZP1, LUZP2, LYAR, LYN, LYPD3, LYPLA1, LYPLA2, LYZ, MACF1, MACROD1, MACROH2A1, MAD1L1, MAGED1, MAGED2, MAGOH, MAGT1,
MAMDC2, MAP1A, MAP1B, MAP1LC3A, MAP1LC3B, MAP1S, MAP2K2, MAP2K3, MAP2K7, MAP3K1, MAP3K11, MAP3K14, MAP3K7, MAP4, MAP4K4, MAP7D1, MAP7D2, MAPK1, MAPK13, MAPK14, MAPK8, MAPKAPK2, MAPRE1, MARCKS, MARCKSL1,
MARK1, MARK2, MARK3, MARK4, MARS1, MAT2A, MATR3, MAX, MAZ, MBD3, MBNL1, MCC, MCCC1, MCCC2, MCM2, MCM3, MCM4, MCM5, MCM7, MDH2, MDM2, MDN1, ME2, MED1, MED30,
MED4, MED8, MEF2A, MELK, MEMO1, MEPCE, MET, METAP2, METTL1, METTL13, METTL16, METTL17, MEX3C, MFAP2, MGME1, MIB2, MICU1, MICU2, MIDEAS, MIF, MISP, MKI67, MKNK1, MLEC, MLF2,
MLH1, MLKL, MME, MMP2, MNDA, MOB1A, MOGS, MORF4L1, MORF4L2, MOV10, MPG, MPHOSPH10, MPO, MPP2, MPRIP, MRE11, MRM1, MRPL11, MRPL12, MRPL15, MRPL16, MRPL17, MRPL18, MRPL19, MRPL22,
MRPL24, MRPL37, MRPL40, MRPL41, MRPL43, MRPL47, MRPL48, MRPL9, MRPS11, MRPS12, MRPS14, MRPS15, MRPS16, MRPS17, MRPS18B, MRPS18C, MRPS2, MRPS22, MRPS23, MRPS26, MRPS27, MRPS28, MRPS31, MRPS34, MRPS35,
MRPS7, MRPS9, MRTO4, MSANTD4, MSH2, MSH3, MSH6, MSI2, MSN, MSX1, MTA2, MTAP, MTDH, MTFMT, MTHFD1, MTHFD1L, MTPN, MTREX, MVP, MYBBP1A, MYC, MYCBP2, MYH10, MYH14, MYH9,
MYL12A, MYL6, MYL6B, MYO15B, MYO18A, MYO1A, MYO1B, MYO1C, MYO3B, MYO6, MYOCD, MZT2B, NAA10, NAA15, NAA38, NACA, NACA4P, NACC1, NAP1L1, NAP1L4, NAPA, NARS1, NARS2, NASP, NAT10,
NAT8B, NAXE, NBN, NBPF8, NBR1, NCAPD2, NCAPD3, NCAPG, NCAPH, NCBP1, NCCRP1, NCOA5, NCOA7, NCOR1, NCOR2, NDC80, NDUFA2, NDUFS1, NDUFS3, NEDD1, NEDD4, NEDD8, NEFH, NEFM, NEK1,
NEK9, NELFA, NELFB, NELFCD, NELFE, NEXN, NFATC1, NFATC2, NFATC2IP, NFIC, NFKB1, NFKBIA, NHP2, NIBAN2, NIF3L1, NIP7, NIPBL, NIPSNAP1, NIPSNAP2, NISCH, NKAP, NKRF, NKTR, NME1, NME2,
NME2P1, NME4, NMT1, NNT, NOA1, NOB1, NOC2L, NOC3L, NOC4L, NOLC1, NOM1, NONO, NOP10, NOP14, NOP16, NOP2, NOP53, NOP56, NOP58, NOP9, NOS2, NPLOC4, NPM1, NQO1, NQO2,
NR0B2, NR2C2, NR2F2, NR2F6, NR3C1, NRF1, NSD2, NSF, NSMAF, NSRP1, NSUN2, NSUN4, NSUN5, NTPCR, NUAK1, NUCB1, NUCLEOLIN, NUDC, NUDT1, NUDT16, NUDT16L1, NUDT21, NUF2, NUFIP1, NUFIP2,
NUMA1, NUP153, NUP155, NUP188, NUP205, NUP210, NUP214, NUP37, NUP50, NUP88, NUP93, NUSAP1, NXF1, OAT, OBSL1, OGT, OLA1, ORC2, ORC3, OXSR1, P3H1, P4HA2, P4HB, PA2G4, PABPC1,
PABPC3, PABPC4, PABPN1, PACS1, PACSIN3, PAFAH1B3, PAICS, PAIP1, PAIP2, PAK1, PAK4, PAK5, PALM2AKAP2, PAN2, PARN, PARP1, PARP2, PARP4, PARVA, PARVB, PATL1, PATZ1, PAWR, PAXIP1, PBRM1,
PBXIP1, PCBD1, PCBP1, PCBP2, PCBP3, PCCA, PCCB, PCF11, PCID2, PCM1, PCMT1, PCNA, PDCD10, PDCD6, PDCD6IP, PDCD7, PDE4D, PDE4DIP, PDF, PDHA1, PDHB, PDIA3, PDIA4, PDIA6, PDLIM7,
PDPK1, PDXK, PEBP1, PECR, PEF1, PEG10, PEG3, PELP1, PER1, PER2, PES1, PFDN2, PFKFB3, PFKL, PFKM, PFKP, PFN1, PFN2, PGAM1, PGAM2, PGAM4, PGAM5, PGD, PGGT1B, PGK1,
PHB1, PHB2, PHF3, PHF5A, PHGDH, PHKA2, PHYHIP, PI4KA, PIAS1, PICALM, PIGK, PIK3C2A, PIK3CA, PIK3CB, PIK3R1, PIK3R2, PIK3R3, PIK3R4, PIM1, PIN1, PINX1, PIP, PIP4K2A, PKM, PKMYT1,
PKN1, PKN2, PKP1, PKP3, PLA1A, PLCD3, PLEC, PLK1, PLOD1, PLOD2, PLOD3, PLRG1, PLS3, PML, PMVK, PNKP, PNN, PNO1, PNP, PNPLA6, POF1B, POFUT1, POFUT2, POGZ, POLB,
POLD1, POLD2, POLD3, POLDIP2, POLDIP3, POLE, POLG, POLG2, POLR1A, POLR1B, POLR1C, POLR1E, POLR1F, POLR1G, POLR2A, POLR2B, POLR2C, POLR2D, POLR2E, POLR2H, POLR2I, POLR3A, POLR3B, POLR3C, POLR3D,
POLR3E, POLR3F, POLRMT, POP1, POP4, POP5, POTEE, POTEF, POTEKP, PPA1, PPIA, PPIB, PPID, PPIG, PPIH, PPIL1, PPIL4, PPL, PPM1A, PPM1B, PPP1CA, PPP1CB, PPP1CC, PPP1R10, PPP1R12A,
PPP1R8, PPP1R9B, PPP2CA, PPP2R1A, PPP2R1B, PPP2R2B, PPP3CA, PPP3CB, PPP4R4, PPP5C, PPP6R3, PPT1, PRC1, PRDX1, PRDX2, PRDX3, PRDX4, PRDX6, PRH2, PRKAA1, PRKAA2, PRKAB1, PRKAB2, PRKACA, PRKAG1,
PRKAG2, PRKAR1A, PRKAR2A, PRKCA, PRKCD, PRKCI, PRKCSH, PRKCZ, PRKD1, PRKDC, PRKN, PRKRA, PRMT1, PRMT2, PRMT3, PRMT5, PRMT8, PRP4K, PRPF19, PRPF3, PRPF31, PRPF38B, PRPF39, PRPF4, PRPF40A,
PRPF6, PRPF8, PRPH, PRRC2A, PRRC2C, PSIP1, PSMA1, PSMA2, PSMA3, PSMA4, PSMA6, PSMA7, PSMB1, PSMB2, PSMB3, PSMB4, PSMB5, PSMB6, PSMC1, PSMC2, PSMC3, PSMC4, PSMC5, PSMC6, PSMD1,
PSMD11, PSMD12, PSMD13, PSMD2, PSMD3, PSMD4, PSMD9, PSME3, PSPC1, PTBP1, PTBP3, PTCD1, PTCD3, PTCH2, PTGES2, PTGES3, PTK2B, PTMA, PTPN11, PTPN23, PTRH2, PUF60, PUM1, PUM2, PUM3,
PURA, PUS1, PUS7, PUS7L, PWP1, PYCR1, PYCR3, PYGL, QARS, QKI, QPCT, RAB10, RAB11B, RAB11FIP5, RAB15, RAB1A, RAB23, RAB33B, RAB35, RAB39A, RAB3GAP2, RAB7A, RAB8B, RABAC1, RAC1,
RAC2, RAC3, RACGAP1, RACK1, RAD18, RAD21, RAD50, RAE1, RAI14, RALY, RAMAC, RAN, RANBP1, RANBP2, RANBP6, RANGAP1, RAP1B, RAP2B, RARS1, RARS2, RASAL3, RASSF1, RASSF5, RAVER1, RBBP4,
RBBP5, RBBP6, RBBP7, RBFOX2, RBM10, RBM12, RBM12B, RBM14, RBM15, RBM15B, RBM17, RBM19, RBM22, RBM26, RBM27, RBM28, RBM3, RBM34, RBM39, RBM4, RBM42, RBM45, RBM4B, RBM7, RBM8A,
RBMX, RBMXL2, RCBTB1, RCC1, RCC2, RCN1, RCN2, RCOR1, RDX, RECQL, RECQL4, RER1, RFC1, RFC2, RFC3, RFC4, RFC5, RGS3, RIF1, RING1, RIOK1, RIPK3, RMDN1, RNASE3, RNASEH1,
RNF14, RNF2, RNMT, RNPC3, RNPS1, RO60, ROCK1, ROCK2, RPA1, RPA2, RPA3, RPAP1, RPF2, RPL10, RPL10A, RPL10L, RPL11, RPL12, RPL13, RPL13A, RPL13AP3, RPL14, RPL15, RPL17, RPL18,
RPL18A, RPL19, RPL21, RPL22, RPL23, RPL23A, RPL24, RPL26, RPL26L1, RPL27, RPL27A, RPL28, RPL29, RPL3, RPL30, RPL31, RPL32, RPL34, RPL35, RPL35A, RPL36, RPL36A, RPL36AL, RPL37, RPL37A,
RPL38, RPL4, RPL5, RPL6, RPL7, RPL7A, RPL7L1, RPL8, RPLP0, RPLP1, RPLP2, RPN1, RPN2, RPP30, RPP38, RPRD1A, RPS10, RPS11, RPS12, RPS13, RPS14, RPS15, RPS15A, RPS16, RPS17,
RPS18, RPS19, RPS19BP1, RPS2, RPS20, RPS21, RPS23, RPS24, RPS25, RPS26, RPS27, RPS27L, RPS28, RPS29, RPS3, RPS3A, RPS4X, RPS4Y1, RPS4Y2, RPS5, RPS6, RPS6KA1, RPS6KA3, RPS6KA4, RPS6KA6,
RPS6KB2, RPS7, RPS8, RPS9, RPSA, RPTN, RPUSD2, RPUSD3, RRAS2, RRBP1, RRP1, RRP12, RRP1B, RRP9, RRS1, RSL1D1, RTCA, RTCB, RTN4RL2, RTRAF, RUVBL1, RUVBL2, RXRB, S100A10, S100A11,
S100A16, S100A4, S100A6, S100A7, S100A8, S100A9, SACK1B, SACK1D, SACK1H, SAFB, SAFB2, SAG, SAMHD1, SAP130, SAP18, SAP25, SAP30, SAR1B, SARS1, SART1, SART3, SCAF11, SCAF4, SCAP, SCIN,
SCRIB, SCYL2, SDAD1, SDC3, SDCBP, SDF4, SDHA, SDHB, SEC13, SEC16A, SEC23A, SEC23B, SEC24A, SEC24B, SEC24C, SEC31A, SEC31B, SEC61A1, SEC61B, SEH1L, SEPTIN2, SEPTIN6, SEPTIN7, SEPTIN9, SERBP1,
SERPINB12, SERPINB13, SERPINB2, SERPINB3, SERPINB4, SERPINB5, SERPINE1, SERPINH1, SET, SETX, SF1, SF3A1, SF3A2, SF3A3, SF3B1, SF3B2, SF3B3, SF3B4, SF3B5, SFN, SFPQ, SGPL1, SHC1, SHMT1, SHMT2,
SHOC2, SHROOM3, SIK2, SIK3, SIN3A, SIN3B, SKA3, SKIC3, SKIC8, SKP1, SKP2, SLC16A1, SLC1A3, SLC25A13, SLC25A3, SLC25A31, SLC25A4, SLC25A5, SLC25A6, SLC27A2, SLC2A1, SLC3A2, SLIRP, SLK, SLTM,
SMAD6, SMARCA2, SMARCA4, SMARCA5, SMARCAD1, SMARCAL1, SMARCB1, SMARCC1, SMARCC2, SMARCD1, SMARCE1, SMC1A, SMC2, SMC3, SMC4, SMCHD1, SMN2, SMU1, SMURF1, SMURF2, SNAP29, SND1, SNIP1, SNRNP200, SNRNP27,
SNRNP35, SNRNP40, SNRNP70, SNRPA, SNRPA1, SNRPB, SNRPB2, SNRPC, SNRPD1, SNRPD2, SNRPD3, SNRPE, SNRPF, SNRPG, SNRPN, SNU13, SNUPN, SNW1, SNX24, SNX3, SOD2, SOS1, SOX15, SPAG5, SPATS2L,
SPECC1, SPECC1L, SPI1, SPIN1, SPIN3, SPINDOC, SPR, SPRR2A, SPRR2B, SPRR2D, SPRR2E, SPRR2G, SPTAN1, SPTBN1, SPTBN2, SQSTM1, SREK1, SRI, SRM, SRP14, SRP19, SRP54, SRP68, SRP72, SRP9,
SRPK1, SRPK2, SRPK3, SRPRA, SRPRB, SRPX, SRRM1, SRRM2, SRRT, SRSF1, SRSF10, SRSF11, SRSF2, SRSF3, SRSF4, SRSF5, SRSF6, SRSF7, SRSF9, SSB, SSBP1, SSR4, SSRP1, STAG1, STAT1,
STAT5B, STAU1, STBD1, STIP1, STK10, STK3, STK33, STK38, STK38L, STK4, STMN1, STOM, STON2, STOX2, STRAP, STRBP, STXBP5, SUB1, SUFU, SUGP2, SUGT1, SUMF2, SUMO1, SUPT16H, SUPT4H1,
SUPT5H, SUPV3L1, SURF4, SVIL, SYCP2, SYK, SYMPK, SYNCRIP, SYNE1, SYNPO, SYTL2, TAB1, TAF1, TAF12, TAF15, TAF9, TAGLN2, TANK, TAOK1, TAOK2, TARDBP, TARS1, TARS2, TBC1D15, TBC1D2B,
TBK1, TBKBP1, TBL1XR1, TBL2, TCEAL1, TCEANC2, TCERG1, TCOF1, TCP1, TDRD5, TECR, TEFM, TENM3, TERF2, TEX10, TF, TFAM, TFB2M, TFCP2, TFEC, TFG, TFPI, TFRC, TGM1, TGM3,
TGS1, THAP11, THBS1, THEM6, THOC1, THOC2, THOC6, THRAP3, THUMPD1, TIA1, TIAL1, TICAM2, TIMM44, TIMM50, TJP1, TJP2, TKT, TLN1, TMC1, TMED1, TMED10, TMED2, TMED7, TMED9, TMEM109,
TMEM160, TMEM214, TMOD3, TMPO, TNF, TNIK, TNK1, TNK2, TNPO1, TNPO2, TNRC6B, TNRC6C, TOE1, TOMM34, TOP1, TOP2A, TOP2B, TOPBP1, TOPORS, TOR1A, TOR1B, TOX4, TP53, TP53BP1, TPI1,
TPM1, TPM2, TPM3, TPM4, TPR, TRA2A, TRA2B, TRAP1, TRIM11, TRIM21, TRIM25, TRIM28, TRIM29, TRIM33, TRIM41, TRIM45, TRIM56, TRIM69, TRIP11, TRIP12, TRIP13, TRMT112, TRMT2A, TRMT6, TRMT61A,
TRMT61B, TRPV4, TRUB1, TRUB2, TSG101, TSLIG2, TSLIG3A, TSLIG3B, TSLIG3C, TSN, TSR1, TSR2, TTBK2, TTC9C, TTF2, TTK, TTLL12, TTN, TUBA1A, TUBA1B, TUBA1C, TUBA3C, TUBA3E, TUBA4A, TUBA8,
TUBB, TUBB1, TUBB2A, TUBB2B, TUBB3, TUBB4A, TUBB4B, TUBB6, TUBB8, TUBG1, TUBGCP2, TUBGCP3, TUFM, TUT4, TWF1, TXN, TXNDC12, TXNDC5, TYMP, TYMS, U2AF1, U2AF2, U2SURP, UACA, UBA1,
UBA5, UBA52, UBAP2L, UBB, UBC, UBE2L3, UBE2M, UBE2N, UBE2NL, UBE2O, UBE2Q1, UBL4A, UBL5, UBR1, UBR2, UBR4, UBR5, UBTF, UCHL5, UCK2, UFL1, UGDH, UHRF1, ULK3, UNC45A,
UNC80, UPF1, UPF2, UPF3A, UPF3B, URB1, USP10, USP11, USP24, USP34, USP39, USP48, USP7, USP9X, UTP14A, UTP18, UTP23, UTP3, UTRN, VAMP8, VAPA, VARS1, VARS2, VASP, VAT1,
VAV2, VAV3, VCAM1, VCL, VCP, VDAC1, VDAC2, VDAC3, VHL, VIM, VPS13B, VPS13D, VPS28, VPS33B, VPS35, VPS37C, VRK1, VSIG8, VTA1, VTN, WAPL, WBP2, WDFY3, WDR1, WDR11,
WDR18, WDR26, WDR33, WDR36, WDR41, WDR43, WDR45B, WDR48, WDR5, WDR6, WDR62, WDR77, WDR82, WEE1, WIZ, WRAP53, WWP1, WWP2, XAB2, XIAP, XPNPEP3, XPO1, XPO5, XPO6, XPOT,
XRCC1, XRCC5, XRCC6, XRN1, XRN2, YAE1, YARS1, YARS2, YBEY, YBX1, YBX3, YES1, YIPF1, YKT6, YLPM1, YTHDC2, YTHDF1, YTHDF2, YTHDF3, YWHAB, YWHAE, YWHAG, YWHAH, YWHAQ, YWHAZ,
YY1, ZBP1, ZC2HC1A, ZC3H11A, ZC3H14, ZC3H15, ZC3H4, ZC3HAV1, ZC3HAV1L, ZC3HC1, ZCCHC3, ZCCHC8, ZFP91, ZFR, ZMAT5, ZMYM1, ZNF207, ZNF326, ZNF346, ZNF510, ZNF512B, ZNF638, ZNF768, ZNF787, ZNHIT3,
ZNHIT6, ZRANB2, ZYX

Link: http://www.ncbi.nlm.nih.gov/gene/3178
